mitochondrial crista
Macaca mulatta, Gene Ontology annotations

Any of the inward folds of the mitochondrial inner membrane. Their number, extent, and shape differ in mitochondria from different tissues and organisms. They appear to be devices for increasing the surface area of the mitochondrial inner membrane, where the enzymes of electron transport and oxidative phosphorylation are found. Their shape can vary with the respiratory state of the mitochondria.

Identifier: GO:0030061
Synonyms: mitochondrial cristae
Parent terms: is a cellular anatomical structure; part of mitochondrial inner membrane
Aspect: cellular component
Evidence codes: IBA biological aspect of ancestor; IEA electronic annotation

Genes annotated directly (1):
- COX6B2 (cytochrome c oxidase subunit 6B2): is active in, IBA | located in, IEA

Genes annotated directly: located in, IEA (5):
- TMEM70 (transmembrane protein 70)
- ATPSCKMT (ATP synthase c subunit lysine N-methyltransferase)
- OPA1 (OPA1 mitochondrial dynamin like GTPase)
- SLC8B1 (solute carrier family 8 member B1)
- CIBAR1 (CBY1 interacting BAR domain containing 1)
